# synaptic vesicle tag abnormal in mechanosensory neurons

Organism: Caenorhabditis elegans
Source: WormBase phenotype annotations

The pattern of localization of presynaptic markers is disrupted compared to control animals.

Genes whose perturbation gives this phenotype (4):
- mec-12 (Detyrosinated tubulin alpha-3 chain): (allele) WBPaper00035070
- mec-15 (F-box/WD repeat-containing protein mec-15): (allele) WBPaper00035070
- mec-7 (Tubulin beta-1 chain): (allele) WBPaper00035070
- rpm-1 (E3 ubiquitin-protein ligase rpm-1): (allele) WBPaper00035070

Identifier: WBPhenotype:0001933
Parent terms: is a presynaptic component localization variant
